# TG(20:3n6/24:1(15Z)/20:4(8Z,11Z,14Z,17Z))

Organism: Homo sapiens
Source: Harmonizome dataset HMDB Metabolites of Enzymes
Set type: metabolite
Association: protein-metabolite associations by manual literature curation
Measurement: association by literature curation

Genes (34):
- APOA1 (apolipoprotein A1)
- APOA4 (apolipoprotein A4)
- APOA5 (apolipoprotein A5)
- APOB (apolipoprotein B)
- APOC3 (apolipoprotein C3)
- APOE (apolipoprotein E)
- CD36 (CD36 molecule (CD36 blood group))
- CEL (carboxyl ester lipase)
- CES1 (carboxylesterase 1)
- CETP (cholesteryl ester transfer protein)
- CPT1A (carnitine palmitoyltransferase 1A)
- CPT1B (carnitine palmitoyltransferase 1B)
- CPT2 (carnitine palmitoyltransferase 2)
- DGAT1 (diacylglycerol O-acyltransferase 1)
- DGAT2 (diacylglycerol O-acyltransferase 2)
- LIPA (lipase A, lysosomal acid type)
- LIPC (lipase C, hepatic type)
- LIPE (lipase E, hormone sensitive type)
- LIPF (lipase F, gastric type)
- LIPG (lipase G, endothelial type)
- LPL (lipoprotein lipase)
- MGLL (monoglyceride lipase)
- MOGAT1 (monoacylglycerol O-acyltransferase 1)
- MOGAT2 (monoacylglycerol O-acyltransferase 2)
- MOGAT3 (monoacylglycerol O-acyltransferase 3)
- MTTP (microsomal triglyceride transfer protein)
- P4HB (prolyl 4-hydroxylase subunit beta)
- PLB1 (phospholipase B1)
- PNLIP (pancreatic lipase)
- PNLIPRP1 (pancreatic lipase related protein 1)
- PNLIPRP2 (pancreatic lipase related protein 2 (gene/pseudogene))
- PNPLA3 (patatin like domain 3, 1-acylglycerol-3-phosphate O-acyltransferase)
- PNPLA4 (patatin like domain 4, phospholipase and triacylglycerol lipase)
- SLC27A1 (solute carrier family 27 member 1)

Link: http://www.hmdb.ca/metabolites/HMDB53828
